Organism: Mus musculus
Source: miEAA, GO Annotations indirect mature

microRNAs (24):
- mmu-let-7b-5p
- mmu-miR-126a-5p
- mmu-miR-129-5p
- mmu-miR-17-5p
- mmu-miR-181a-5p
- mmu-miR-1897-5p
- mmu-miR-1912-3p
- mmu-miR-210-3p
- mmu-miR-223-3p
- mmu-miR-30e-5p
- mmu-miR-324-3p
- mmu-miR-344d-3p
- mmu-miR-344e-3p
- mmu-miR-3961
- mmu-miR-410-3p
- mmu-miR-425-5p
- mmu-miR-466d-5p
- mmu-miR-466i-5p
- mmu-miR-466k
- mmu-miR-466l-5p
- mmu-miR-669a-3-3p
- mmu-miR-669a-3p
- mmu-miR-669o-3p
- mmu-miR-9-5p

microRNA set: laminin-1 binding (GO:0043237)
